Disease: lethal congenital contracture syndrome 1
Species: Saccharomyces cerevisiae S288C
Database: Alliance of Genome Resources disease annotations
Description: A lethal congenital contracture syndrome that has material basis in homozygous or compound heterozygous mutation in the mRNA export mediator the GLE1 gene on chromosome 9q34.
Identifier: DOID:0060559
Synonyms: LCCS; LCCS1; lethal autosomal recessive syndrome of multiple congenital contractures; LETHAL CONGENITAL CONTRACTURAL SYNDROME FINNISH TYPE; multiple contracture syndrome, Finnish type
Parent terms: is a lethal congenital contracture syndrome
Evidence codes: IEA electronic annotation; ISS sequence or structural similarity

Associated genes (1):
- GLE1 (nucleoporin GLE1): implicated via orthology, IEA based on GLE1 (Hsa) | implicated, ISS based on GLE1 (Hsa) PMID:24243016
